WIPI2 (Homo sapiens): relations recorded in curated interaction databases

WIPI2 interacts with AIP (IntAct) [PMID 20562859]; AP1M1 (BioGRID) [PMID 30340022]; AP2S1 (BioGRID) [PMID 30340022]; ARL6IP1 (IntAct/BioGRID) [PMID 25416956]; ATG101 (BioGRID) [PMID 34502089]; ATG12 (BioGRID) [PMID 24954904, 30340022]; ATG16L1 (IntAct/BioGRID) [PMID 24954904, 26186194, 28514442, 29634932, 30340022, 33961781 and 2 more]; ATG2B (BioGRID) [PMID 30340022]; ATG5 (IntAct/BioGRID) [PMID 24954904, 26186194, 28514442, 30340022, 33961781]; BAG3 (IntAct) [PMID 20562859]; BBS7 (IntAct/BioGRID) [PMID 28514442, 33961781]; BCAS3 (IntAct/BioGRID) [PMID 26186194, 28514442, 30340022, 33961781]; BCAS4 (BioGRID) [PMID 26186194, 28514442, 30340022, 33961781]; BNIP3L (IntAct/BioGRID) [PMID 26186194, 28514442, 33961781]; BTBD8 (IntAct/BioGRID) [PMID 20562859]; CANX (BioGRID) [PMID 30340022]; CCT3 (BioGRID) [PMID 30340022]; CDC37 (BioGRID) [PMID 30340022]; COPE (BioGRID) [PMID 30340022]; COPS5 (IntAct/BioGRID) [PMID 21145461]; COPS6 (IntAct/BioGRID/HPRD) [PMID 16169070]; CRYAA (BioGRID) [PMID 24453475]; CUL4A (BioGRID) [PMID 30898011]; CUL4B (BioGRID) [PMID 30898011]; DDB1 (BioGRID) [PMID 30898011].
WIPI2 interacts with DGAT2L6 (IntAct/BioGRID) [PMID 32296183]; DNAJB1 (IntAct/BioGRID) [PMID 20562859]; DNAJB4 (IntAct) [PMID 20562859]; DNM2 (BioGRID) [PMID 20562859]; DPH1 (IntAct/BioGRID) [PMID 26186194, 28514442, 33961781]; DPH2 (IntAct/BioGRID) [PMID 26186194, 28514442, 33961781]; ECHDC1 (IntAct) [PMID 20562859]; EGFR (BioGRID) [PMID 28065597]; EIF3I (IntAct) [PMID 20562859]; FAF2 (IntAct) [PMID 20562859]; FKBP7 (IntAct/BioGRID) [PMID 32296183]; FLNC (IntAct/BioGRID) [PMID 20562859]; GBF1 (BioGRID) [PMID 31519766]; GCN1 (IntAct/BioGRID) [PMID 20562859]; GPS1 (BioGRID) [PMID 30340022]; GSK3A (BioGRID) [PMID 36779422]; GSK3B (BioGRID) [PMID 36779422]; HSPBP1 (IntAct) [PMID 20562859]; HUWE1 (BioGRID) [PMID 25147182, 30340022]; ILF3 (BioGRID) [PMID 30340022]; IMMP2L (IntAct/BioGRID) [PMID 31617661]; MAGED1 (IntAct) [PMID 20562859]; MLST8 (BioGRID) [PMID 30340022]; MRRF (IntAct/BioGRID) [PMID 32296183]; MTOR (BioGRID) [PMID 30340022].
WIPI2 interacts with NAGK (BioGRID) [PMID 26186194, 33961781]; NDUFA10 (IntAct) [PMID 20562859]; NPLOC4 (BioGRID) [PMID 35389758]; NUDC (IntAct/BioGRID) [PMID 20562859]; OPTN (BioGRID) [PMID 29133525, 31723608]; PDPK1 (BioGRID) [PMID 32876514]; PFKP (IntAct/BioGRID) [PMID 20562859]; PHAF1 (IntAct/BioGRID) [PMID 26186194, 28514442, 33961781]; POT1 (IntAct/BioGRID) [PMID 21044950]; PPP5C (IntAct) [PMID 20562859]; PRKN (BioGRID) [PMID 35256949]; PSMC5 (BioGRID) [PMID 30340022]; PSMC6 (BioGRID) [PMID 30340022]; PSMD11 (BioGRID) [PMID 30340022]; PSMD3 (BioGRID) [PMID 30340022]; RAB11A (BioGRID) [PMID 29634932]; RABAC1 (IntAct/BioGRID) [PMID 25416956, 32296183]; RABGAP1 (IntAct/BioGRID) [PMID 26186194, 28514442]; RB1CC1 (IntAct) [PMID 20562859]; REEP6 (IntAct/BioGRID) [PMID 32296183]; RPTOR (BioGRID) [PMID 30340022]; SDF4 (IntAct) [PMID 20562859]; SEC23A (BioGRID) [PMID 30340022]; STIP1 (IntAct) [PMID 20562859]; STRN4 (IntAct/HPRD) [PMID 16169070].
WIPI2 interacts with SWSAP1 (IntAct) [PMID 31665741]; SYP (IntAct/BioGRID) [PMID 32296183]; TCAF1 (IntAct) [PMID 20562859]; TERF2IP (IntAct/BioGRID) [PMID 21044950]; TIMM13 (BioGRID) [PMID 22939629]; TIPARP (BioGRID) [PMID 35439318]; TNIP2 (BioGRID) [PMID 27609421]; TRIM13 (BioGRID) [PMID 31375263]; TRIM67 (BioGRID) [PMID 36215168]; TXLNA (BioGRID) [PMID 22939629]; UBA1 (BioGRID) [PMID 30340022]; UBB (BioGRID) [PMID 30340022]; ULK2 (IntAct) [PMID 20562859]; VCP (BioGRID) [PMID 29540532, 35389758]; VTN (IntAct) [PMID 20562859]; ZFAND6 (BioGRID) [PMID 22939629].